# bounding membrane of organelle

Organism: Xenopus laevis
Source: Gene Ontology annotations
Aspect: cellular component
Further genes annotated only to more specific terms: 1280
Evidence codes: IEA electronic annotation

The lipid bilayer that forms the outer-most layer of an organelle.

Genes annotated directly: located in, IEA (39):
ap3d1.L ap3d1.S appl2.L atp6ap1.2.L atp6ap1.2.S atp6ap1.L atp6ap1.S atp6ap1l.L atp6ap2.L atp6ap2.S atp6v0c.L atp6v0c.S atp8a1.L atp8a1.S copg1.L copg2.S cracr2a.S dhrs7b.L dhrs7b.S dhrs7c.L dhrs7c.S rab24.L rab24.S rab30.L rab30.S
rab44.L rab7a.L rab7a.S rap2a.L rap2a.S rap2b.L rap2b.S rap2c.L rap2c.S tyrp1.L tyrp1.S vti1a.L vti1a.S wnt3a.L

Identifier: GO:0098588
Parent terms: is a organelle membrane
Child terms with annotated genes: Golgi membrane (491); vacuolar membrane (210); endosome membrane (345); transport vesicle membrane (130); Golgi-associated vesicle membrane (40); coated vesicle membrane (98); endocytic vesicle membrane (39); secretory granule membrane (15); rough endoplasmic reticulum membrane (10); smooth endoplasmic reticulum membrane (2); microbody membrane (49); organelle outer membrane (133); sarcoplasmic reticulum membrane (21); cis-Golgi network membrane (1); endoplasmic reticulum-Golgi intermediate compartment membrane (33); ciliary membrane (26); pigment granule membrane (11)
